Organism: Homo sapiens
Source: Gene Ontology annotations
Aspect: biological process
Evidence codes: IEP expression pattern

Genes annotated directly (2):
- TAL1: involved in, IEP PMID:7678994
- GATA1 (GATA binding protein 1): involved in, IEP PMID:7678994

GO term: basophil differentiation
The process in which a relatively unspecialized myeloid precursor cell acquires specialized features of a basophil cell.
Identifier: GO:0030221
Synonyms: basophil cell differentiation
Parent terms: is a granulocyte differentiation
